Organism: Homo sapiens
Source: DisGeNET, all sources
Class: Anatomical Abnormality

Score 0.1 to 0.3 (10):
- EXT1 (exostosin glycosyltransferase 1)
- EXT2 (exostosin glycosyltransferase 2)
- FLNB (filamin B)
- PITX1 (paired like homeodomain 1)
- SHOX (SHOX homeobox)
- TBX5 (T-box transcription factor 5)
- TBX3 (T-box transcription factor 3)
- TGFB1 (transforming growth factor beta 1)
- MACROH2A1 (macroH2A.1 histone)
- PIEZO2 (piezo type mechanosensitive ion channel component 2)

Disease: Abnormality of the humerus
UMLS: C4021742
